microRNA: hsa-miR-3158-5p
Species: Homo sapiens
Database: DIANA-TarBase v9

Targets supported by HITS-CLIP (7):
ANAPC11, FASN, MEF2C, NFIX, SHC3, STMN2, USP46
